AR (androgen receptor)
Homo sapiens, ChEA3, ARCHS4 co-expression library

Content: the 300 genes whose expression follows the factor's most closely across public RNA-seq samples

Co-expressed genes (300):
KLK2, TRGV9, PRAC1, NKX3-1, SPON2, STEAP2, FOXA1, FOLH1, SIM2, HOXB13, ACACA, AIDA, TMPRSS2, TM7SF2, CHRNA2, MARK2, NFIX, HOMER2, TDRD1, CRISP3, PRUNE2, SPDEF, CWH43, ACP3, RPL7P16,
GRHL2, TBX3, ZNF385B, STEAP1, NETO1, EPN3, KLK4, CANT1, ARHGAP6, ZNF664, BCAM, PLA1A, MAOA, PMEPA1, PDE9A, ERG, SPATA20, SLC45A3, DOP1B, ABHD2, CDK19, SORD, ARFGEF3, ECPAS, AMD1,
ERGIC1, NUMA1, MME, HOXA13, CREB3L4, CASZ1, TTC6, EHF, TRPM8, NDRG1, SPTBN2, PYGO2, FGFRL1, GPRIN2, MIA3, GATA2, CHPT1, MYO6, NAXD, AFF1, SH3RF1, EEF1A2, FAM174B, SLC29A2, PRAC2,
HPN, MEN1, SLC30A4, SETD7, RERE, IHH, TBC1D9B, VPS51, RBBP8NL, TCEA3, RAD23B, GOLM1, GRB10, KLK3, CHD6, WNK2, AMACR, ATL3, FKBP4, GLYATL1, ZBTB10, MCCC2, SARM1, MTCL2, HID1,
GOLGA2P7, KIAA1217, SLC9A2, GPR137, CLDN8, USP54, GHRHR, SLC25A10, SIPA1L3, EPHX1, TJP1, PCNX3, PRKD1, PLPP1, ADCY6, RAB1B, PPP1R14B, OR51E1, PAK4, ATP2C1, SHROOM3, VEGFB, SLC46A1, MLPH, SEC16A,
FASN, ZNF614, GASK1B, ESRP2, MTARC1, CTDSPL, ZBTB7B, SCARB2, NFIC, PPFIA2, CMBL, CCNG2, SCYL1, IQANK1, CACNA1B, MAML3, KCTD3, SELENBP1, PTPN3, OGDHL, SLC35E2B, ECHDC2, TAF15, VWA1, NPDC1,
SYT7, TPD52, COBLL1, ESRRA, SORD2P, RDH11, CDC42BPB, FAAH, KDM6A, AGPAT3, NCOA2, WWC1, ABCC4, SLC26A1, CDH1, LTBP3, ARHGEF7, BLTP2, EPB41L4B, CPNE3, MLEC, SSTR5, CGREF1, TANC1, CCDC85C,
ZNF615, FBXL17, DMXL1, CTNND1, ARHGAP35, ARHGEF37, RASSF3, CDC42BPG, ADI1, GJB1, PRRC2B, PODXL2, REPIN1, NALF2, HDLBP, LARP1, PTPRF, LRRC26, CYB561, SACK1H, MIMS2, DNAJC4, MBOAT2, FLNB, UTRN,
CBR4, NAALADL2, IVD, PNPLA7, MANEA, MESP1, SLC17A4, AZGP1, ZNF649, ENTPD5, FOXRED2, GTF2H2, HACD2, CRYBG1, LOC102724560, GRM8, NBEAP1, IL17RC, VWA2, BPNT2, NEDD4L, ALDH3A2, RALGAPA2, SLC44A4, CNOT12,
PLXNB3, MYO1C, AZGP1P1, LIMCH1, TM9SF3, EVPL, CERS6, ANKRD13B, SESN3, ACSL3, LRTM2, DLG3, DHRS7, ARHGEF12, HOXC6, RGL2, PPDPF, CMTM4, SLC22A23, ATN1, TMC4, LIG3, CHD3, PLPP5, SLC22A3,
JAG2, MAVS, PLCB4, GOLGB1, MACROD1, TRIB1, TTLL12, OPLAH, SREBF1, STIP1, F12, CAB39L, LPP, PRRC2A, TMEM184A, CPAMD8, FAM120A, HECTD4, MAZ, RPL23AP42, LMAN1L, TPM3P9, NSD1, ADH1B, ENDOD1,
EIF4G1, PLEKHH1, RAB17, INTS3, ACADSB, FBRSL1, F9, DCAF6, TXNDC16, TMT1A, NCAM2, VWA5B1, TRGC1, LRBA, CTSF, PLAAT3, FZD4, ARHGAP32, EFNB2, HIPK2, KIAA0319L, RBM15B, IRX3, ACP4, PRPF8
